# AMHR2 (anti-Mullerian hormone receptor type 2)

Organism: Homo sapiens
Source: KEA3, STRING.bind library
Content: physical partners from STRING

Interacting proteins (32):
A1BG-AS1 ACVR1 ACVR1B ACVR1C ACVRL1 AMH BIRC6 BMPR1A BMPR1B BMPR2 CASK CBL CBLB CBLC DLG5 FKBP1A GRID2IP IGDCC3 LNX1 MAGI3 PATJ PDZD2 SGK3 SMAD1 SMAD2
SMAD3 SMAD4 SMAD5 SMAD6 SMAD7 SMAD9 TGFBR1
